Gene set: eya3
Organism: Homo sapiens
Source: Harmonizome dataset GeneRIF Biological Term Annotations
Set type: biological term
Association: gene-biological term associations from literature-supported statements describing functions of genes
Measurement: association by literature curation
EYA transcriptional coactivator and phosphatase 3. This gene encodes a member of the eyes absent (EYA) family of proteins. The encoded protein may act as a transcriptional activator and have a role during development. It can act as a mediator of chemoresistance and cell survival in Ewing sarcoma cells, where this gene is up-regulated via a micro-RNA that binds to the 3' UTR of the transcript. A similar protein in mice acts as a transcriptional activator. Alternative splicing of this gene results in multiple transcript variants. [provided by RefSeq, Sep 2013] (NCBI Entrez Gene Database, 2140)

Genes (4):
EYA2, MIR708, H2AX, EYA3
